Organism: Homo sapiens
Source: miRecords validated targets

Validated targets (1):
- CCN5 (cellular communication network factor 5): PMID 19351815

microRNA: hsa-miR-449a
